# SUM BASOPHIL NEUTROPHIL COUNTS

Organism: Homo sapiens
Source: Enrichr library GWAS Catalog 2025
Set type: genes mapped to variants associated with a trait
Resource: https://www.ebi.ac.uk/gwas

Genes (109):
- RCBTB1 (RCC1 and BTB domain containing protein 1)
- CXCL2 (C-X-C motif chemokine ligand 2)
- ZBTB16 (zinc finger and BTB domain containing 16)
- SLC12A7 (solute carrier family 12 member 7)
- PLAUR (plasminogen activator, urokinase receptor)
- PCDHA6 (protocadherin alpha 6)
- MARK4 (microtubule affinity regulating kinase 4)
- MPO (myeloperoxidase)
- EML6 (EMAP like 6)
- STXBP6 (syntaxin binding protein 6)
- NPC1 (NPC intracellular cholesterol transporter 1)
- PIGV (phosphatidylinositol glycan anchor biosynthesis class V)
- DOCK8 (dedicator of cytokinesis 8)
- RAD51B (RAD51 paralog B)
- PCDHA11 (protocadherin alpha 11)
- ETS1 (ETS proto-oncogene 1, transcription factor)
- JMJD1C (jumonji domain containing 1C)
- CXCR2 (C-X-C motif chemokine receptor 2)
- PXYLP1 (2-phosphoxylose phosphatase 1)
- CHSY1 (chondroitin sulfate synthase 1)
- HBS1L (HBS1 like translational GTPase)
- PRTFDC1 (phosphoribosyl transferase domain containing 1)
- JAML (junction adhesion molecule like)
- PCDHA7 (protocadherin alpha 7)
- TNFRSF10C (TNF receptor superfamily member 10c)
- GC (GC vitamin D binding protein)
- S1PR4 (sphingosine-1-phosphate receptor 4)
- MAML1 (mastermind like transcriptional coactivator 1)
- PTPN22 (protein tyrosine phosphatase non-receptor type 22)
- FCGR2B (Fc gamma receptor IIb)
- TRAP1 (TNF receptor associated protein 1)
- FADS2 (fatty acid desaturase 2)
- PMPCA (peptidase, mitochondrial processing subunit alpha)
- PCDHA12 (protocadherin alpha 12)
- MEAK7 (MTOR associated protein MEAK7)
- FAM186A (family with sequence similarity 186 member A)
- PCDHA3 (protocadherin alpha 3)
- SH2B3 (SH2B adaptor protein 3)
- CRK (CRK proto-oncogene, adaptor protein)
- PIGL (phosphatidylinositol glycan anchor biosynthesis class L)
- NOSTRIN (nitric oxide synthase trafficking)
- PCDHA13 (protocadherin alpha 13)
- NOXRED1 (NADP dependent oxidoreductase domain containing 1)
- CDK6 (cyclin dependent kinase 6)
- RBPMS (RNA binding protein, mRNA processing factor)
- ARK2N (arkadia (RNF111) N-terminal like PKA signaling regulator 2N)
- ABO (ABO, alpha 1-3-N-acetylgalactosaminyltransferase and alpha 1-3-galactosyltransferase)
- FLT3 (fms related receptor tyrosine kinase 3)
- NLRP3 (NLR family pyrin domain containing 3)
- CRHR1 (corticotropin releasing hormone receptor 1)
- VMP1 (vacuole membrane protein 1)
- PCGF3 (polycomb group ring finger 3)
- LYN (LYN proto-oncogene, Src family tyrosine kinase)
- THADA (THADA armadillo repeat containing)
- ITPKA (inositol-trisphosphate 3-kinase A)
- CD300LF (CD300 molecule like family member f)
- PCDHA4 (protocadherin alpha 4)
- RIN3 (Ras and Rab interactor 3)
- HNF4A (hepatocyte nuclear factor 4 alpha)
- SPPL2A (signal peptide peptidase like 2A)
- CXCL12 (C-X-C motif chemokine ligand 12)
- SLC25A24 (solute carrier family 25 member 24)
- IFITM2 (interferon induced transmembrane protein 2)
- DRG1 (developmentally regulated GTP binding protein 1)
- CSF3 (colony stimulating factor 3)
- GCKR (glucokinase regulator)
- S1PR2 (sphingosine-1-phosphate receptor 2)
- PCDHA10 (protocadherin alpha 10)
- IL1RN (interleukin 1 receptor antagonist)
- CXCL6 (C-X-C motif chemokine ligand 6)
- MAST2 (microtubule associated serine/threonine kinase 2)
- CCDC125 (coiled-coil domain containing 125)
- SLC22A4 (solute carrier family 22 member 4)
- INPP5E (inositol polyphosphate-5-phosphatase E)
- CHD7 (chromodomain helicase DNA binding protein 7)
- PCDHA9 (protocadherin alpha 9)
- IRF8 (interferon regulatory factor 8)
- TNS3 (tensin 3)
- MYO1G (myosin IG)
- ACVR1B (activin A receptor type 1B)
- ACKR1 (atypical chemokine receptor 1 (Duffy blood group))
- ZNF786 (zinc finger protein 786)
- PCDHA1 (protocadherin alpha 1)
- HLA-C (major histocompatibility complex, class I, C)
- ATXN1 (ataxin 1)
- EHD4 (EH domain containing 4)
- RASA2 (RAS p21 protein activator 2)
- TADA2B (transcriptional adaptor 2B)
- CSF3R (colony stimulating factor 3 receptor)
- ACKR2 (atypical chemokine receptor 2)
- MAPK4 (mitogen-activated protein kinase 4)
- PCDHA8 (protocadherin alpha 8)
- CA11 (carbonic anhydrase 11 (inactive))
- PCDHA5 (protocadherin alpha 5)
- RREB1 (ras responsive element binding protein 1)
- TERT (telomerase reverse transcriptase)
- AZIN1 (antizyme inhibitor 1)
- COQ8A (coenzyme Q8A)
- PCDHA2 (protocadherin alpha 2)
- CREB5 (cAMP responsive element binding protein 5)
- HECTD4 (HECT domain E3 ubiquitin protein ligase 4)
- AHI1 (Abelson helper integration site 1)
- PNKD (PNKD metallo-beta-lactamase domain containing)
- RAB37 (RAB37, member RAS oncogene family)
- ADGRL4 (adhesion G protein-coupled receptor L4)
- ABCA7 (ATP binding cassette subfamily A member 7)
- LEPR (leptin receptor)
- SPC25 (SPC25 component of NDC80 kinetochore complex)
- BRD3 (bromodomain containing 3)
